Organism: Sus scrofa
Source: miEAA, GO Annotations indirect mature

microRNAs (3):
- ssc-miR-150
- ssc-miR-181d-5p
- ssc-miR-296-3p

microRNA set: S-adenosylmethionine metabolic process (GO:0046500)
